RAB5B (Homo sapiens): relations recorded in curated interaction databases

RAB5B interacts with AFAP1 (IntAct/BioGRID) [PMID 26496610]; AGPAT1 (BioGRID) [PMID 33961781]; AGR2 (BioGRID) [PMID 30575818]; APOA5 (BioGRID) [PMID 21988832]; ARF1 (BioGRID) [PMID 26344197]; ARF5 (BioGRID) [PMID 26344197]; ASXL2 (IntAct/BioGRID) [PMID 26496610]; BAG6 (BioGRID) [PMID 30804014]; BLTP3B (IntAct/BioGRID) [PMID 26496610]; C18orf21 (BioGRID) [PMID 33961781]; C3orf18 (BioGRID) [PMID 33961781]; CCDC85A (BioGRID) [PMID 33961781]; CCNF (BioGRID) [PMID 33729478, 36114006]; CCR1 (BioGRID) [PMID 33961781]; CD2BP2 (BioGRID) [PMID 22939629]; CDC27 (IntAct/BioGRID) [PMID 26496610]; CDC42 (BioGRID) [PMID 31871319]; CDK1 (HPRD) [PMID 10403367]; CENPM (BioGRID) [PMID 33961781]; CEP97 (IntAct/BioGRID) [PMID 26638075]; CFTR (IntAct/BioGRID) [PMID 26618866, 36012204]; CHCHD4 (BioGRID) [PMID 22939629]; CHM (BioGRID/HPRD) [PMID 12535645, 35271311]; CIAPIN1 (BioGRID) [PMID 22939629]; CLSPN (IntAct/BioGRID) [PMID 26496610].
RAB5B interacts with CLTC (BioGRID) [PMID 26344197]; CNTRL (IntAct/BioGRID) [PMID 26638075]; CTSD (BioGRID) [PMID 26344197]; CUL7 (BioGRID) [PMID 24711643]; DEPDC7 (IntAct/BioGRID) [PMID 26496610]; DHX9 (BioGRID) [PMID 22939629]; DSP (BioGRID) [PMID 22939629]; DUSP6 (BioGRID) [PMID 27432908]; DUSP9 (BioGRID) [PMID 27432908]; EEA1 (IntAct/BioGRID/HPRD) [PMID 10491193, 12493736]; EED (BioGRID) [PMID 24457600]; EIF3L (IntAct/BioGRID) [PMID 26496610]; ELAVL1 (BioGRID) [PMID 19322201]; ETFA (BioGRID) [PMID 26344197]; EZH2 (BioGRID) [PMID 36517590]; FCF1 (IntAct/BioGRID) [PMID 28514442, 33961781]; FFAR1 (BioGRID) [PMID 33961781]; FHIP1B (IntAct/BioGRID) [PMID 34882091]; FHIP2A (IntAct) [PMID 34882091]; FIS1 (BioGRID) [PMID 33961781]; FNDC5 (BioGRID) [PMID 33961781]; GDI1 (IntAct/BioGRID) [PMID 26496610, 28514442, 33961781, 35271311]; GDI2 (BioGRID) [PMID 35271311]; GLP1R (BioGRID) [PMID 25044020]; GOT1 (BioGRID) [PMID 33961781].
RAB5B interacts with HADHA (BioGRID) [PMID 31536960]; HERC2 (BioGRID) [PMID 26355680]; HSPA5 (BioGRID) [PMID 36042349]; HSPA8 (BioGRID) [PMID 32687490]; HSPD1 (BioGRID) [PMID 22939629]; HTT (IntAct) [PMID 32814053]; HUNK (IntAct) [PMID 35914814]; KAT6A (BioGRID) [PMID 26496610]; KCNAB2 (IntAct/BioGRID) [PMID 26496610]; LAGE3 (BioGRID) [PMID 22939629]; LETM1 (BioGRID) [PMID 31536960]; LETMD1 (IntAct/BioGRID) [PMID 26496610]; LRRK2 (IntAct/BioGRID) [PMID 18445495, 25605758, 26355680, 27314038]; LY86 (BioGRID) [PMID 33961781]; MAP3K11 (BioGRID) [PMID 35831314]; MAPT (IntAct) [PMID 35063084]; MBNL1 (BioGRID) [PMID 33961781]; MOV10 (BioGRID) [PMID 22658674, 22939629]; MYC (BioGRID) [PMID 36424410]; NDUFS1 (BioGRID) [PMID 22939629]; NDUFS8 (BioGRID) [PMID 22939629]; NEURL4 (BioGRID) [PMID 26355680]; NUFIP1 (IntAct/BioGRID) [PMID 26186194, 28514442, 33961781]; NXF1 (BioGRID) [PMID 22658674]; OCRL (IntAct) [PMID 25107275].
RAB5B interacts with OPTN (BioGRID) [PMID 31723608]; OR2A4 (BioGRID) [PMID 33961781]; OSBPL1A (IntAct/BioGRID) [PMID 26496610]; PER2 (BioGRID) [PMID 35122331]; PIK3CB (BioGRID) [PMID 11432782]; PLEKHA4 (BioGRID) [PMID 31091453]; PLEKHJ1 (BioGRID) [PMID 33961781]; POLE3 (BioGRID) [PMID 33961781]; PPM1H (IntAct) [PMID 31663853]; PPP2R2B (BioGRID) [PMID 33961781]; PVR (IntAct/BioGRID) [PMID 28514442, 33961781]; RAB11A (BioGRID) [PMID 26344197]; RAB11B (BioGRID) [PMID 26344197]; RAB1A (BioGRID) [PMID 26344197]; RAB1B (BioGRID) [PMID 26344197]; RAB2A (BioGRID) [PMID 26344197]; RAB2B (IntAct/BioGRID) [PMID 28514442]; RAB5A (BioGRID) [PMID 35271311]; RAB5C (IntAct/BioGRID) [PMID 26496610]; RAB7A (BioGRID) [PMID 10329441, 26344197]; RAB8A (BioGRID) [PMID 26344197]; RABAC1 (BioGRID) [PMID 21988832]; RABEP1 (IntAct) [PMID 18445495]; RAF1 (BioGRID) [PMID 36244648]; RAP1A (BioGRID) [PMID 26344197].
RAB5B interacts with RAP1B (BioGRID) [PMID 26344197]; REEP5 (BioGRID) [PMID 21988832]; RHOA (BioGRID) [PMID 31871319]; RHOB (BioGRID) [PMID 31871319]; RHOC (BioGRID) [PMID 31871319]; RIN1 (BioGRID/HPRD) [PMID 11703925]; RIN2 (BioGRID/HPRD) [PMID 11733506]; RIN3 (BioGRID/HPRD) [PMID 12972505]; RNF123 (IntAct/BioGRID) [PMID 26496610]; RNF4 (BioGRID) [PMID 29180619]; RPGRIP1L (IntAct/BioGRID) [PMID 26638075]; RPL35A (BioGRID) [PMID 33961781]; RPN1 (BioGRID) [PMID 26344197]; RPN2 (BioGRID) [PMID 36168628]; SARAF (BioGRID) [PMID 33961781]; SCAMP1 (BioGRID) [PMID 35271311]; SCAMP2 (BioGRID) [PMID 35271311]; SGSM3 (BioGRID) [PMID 16923123]; SHMT2 (BioGRID) [PMID 22658674]; SPTLC1 (IntAct/BioGRID) [PMID 26496610]; SSUH2 (BioGRID) [PMID 33961781]; STX17 (BioGRID) [PMID 33961781]; SUN2 (BioGRID) [PMID 21988832]; TBC1D15 (BioGRID) [PMID 16923123]; TBC1D17 (BioGRID) [PMID 16923123].
RAB5B interacts with TEX101 (IntAct/BioGRID) [PMID 30097533]; TFRC (HPRD) [PMID 7789520]; TGFA (BioGRID) [PMID 33961781]; TMEM17 (IntAct/BioGRID) [PMID 26638075]; TMEM192 (BioGRID) [PMID 33545068]; TMEM201 (IntAct/BioGRID) [PMID 26496610]; TRIM25 (BioGRID) [PMID 29117863]; TRIM67 (BioGRID) [PMID 36215168]; TUFM (BioGRID) [PMID 26344197]; UPK1A (BioGRID) [PMID 33961781]; UQCRC2 (BioGRID) [PMID 26344197]; VAPA (BioGRID) [PMID 26344197]; VPS4B (BioGRID) [PMID 22939629]; WIF1 (BioGRID) [PMID 33961781]; XPO1 (IntAct/BioGRID) [PMID 26496610]; ZRANB1 (BioGRID) [PMID 35944360].